Gene list: Tangier disease
Species: Homo sapiens
Database: Enrichr library Rare Diseases AutoRIF ARCHS4 Predictions
Set type: genes associated with a disease
Resource: https://amp.pharm.mssm.edu/geneshot/

Genes (200):
UGT2B10, C4BPA, DPYS, MAT1A, CTSD, TICAM1, NAGLU, CPB2, TPCN1, CREG1, PILRA, MTND4P20, SLC66A2, CYP27A1, TPP1, FTCD, GM2A, GJB1, APOC1, CXCL16, MBL2, UGT1A4, PRODH2, ANG, ARAP1,
GRAMD4, TDO2, CD14, HP, UGT2B7, ITIH4, CTSZ, FGB, SDF4, SLCO2B1, TF, GNS, FLVCR2, CD68, AMPD3, RAPGEF1, ORM2, C1QA, SDS, F9, SAA4, F7, CTSB, ISY1-RAB43, CYP2C9,
SPSB1, SIGLEC1, OGFR, UNC93B1, PC, ACSL1, CFB, SERPIND1, SLC2A2, ALB, BCL3, SRC, F11, MYO9B, TGOLN2, SLC38A3, NUCB1, HPX, AFM, ITIH3, MAN2B1, ITIH1, KHNYN, A2M, SEC16B,
ALDH4A1, ARHGEF10L, PLG, RAB5C, RXRA, NPL, AGXT, APOE, HPN, USF2, PLXND1, ADH6, EMILIN2, NR1I2, ASGR2, VTN, TOM1, HPD, CD4, OSGIN1, OSCAR, C3, CTDSP1, CEBPB, TMEM63B,
H6PD, APOC2, NR1H3, NINJ1, TYMP, TNFRSF14, TMEM127, CTSL, CLCN7, ATRN, MGAT1, FGL1, HAO1, PSAP, ORM1, APOH, ACSM5, ABCD1, PFKFB3, SLC15A3, FGA, OTC, SIRPA, PLEKHM2, FTL,
TMBIM1, TNIP1, PAH, SELENOP, STK40, C1QC, CD163, EPHX1, C4A, CTSH, GAA, SQOR, FCGRT, WDR81, FURIN, SBNO2, GLYCTK, LAMP1, MINK1, LGMN, PNPLA6, HEXB, VSIG4, SLCO1B1, HPR,
LILRB4, ACP2, CYP2C8, SLC22A7, CHMP4B, RP5-966M1.6, SPHK1, IFI30, TNS3, SERPINA4, IL13RA1, RAB20, ACP5, MST1, AGT, GRN, TCIRG1, C8A, MAPKAPK2, ARHGEF11, HSD17B6, CTSA, C2, HNMT, HGD,
PCK2, PROC, GLUD1, TMT1A, CSF1R, RAB7B, PLEKHO2, C4B, KNG1, SERPINC1, APOC4-APOC2, SERPINF2, ARG1, F2, POR, STAB1, GRINA, APOA5, TNFRSF1B, AMBP, SERPINA1, SLC22A1, GAK, CERS2, C8B
